# MAP3K2 (mitogen-activated protein kinase kinase kinase 2)

Organism: Homo sapiens
Source: KEA3, prePPI library
Content: binding partners predicted by PrePPI

Interacting proteins (775):
PDCD4, RAB22A, MAPK10, TTBK2, HSPA4, CDK11A, GNB1, CDK13, MIER1, BMI1, S1PR2, VRK3, NEDD4L, GRK1, PDCD10, OXSR1, CDK7, ATXN3, KIT, SMAD6, PRKDC, DAXX, SCYL3, GNA13, EML4,
PIK3C2A, RYK, AKT2, PRDX1, MAST1, UBD, GRM1, CD4, BCOR, SMURF1, IRAK4, FEM1B, MARCHF7, ERBB2, CCND1, SORBS3, PRKAR2A, YES1, CD81, TP53, PIK3R1, NKTR, NEK3, CASP3, EP300,
NFKBID, CLK3, FLT1, TSSK6, TGFBR1, MAK, BMX, NRBP1, PIK3R4, PXK, SCYL2, TRIB1, NRK, CDK20, CSNK2A2, TGFB3, CDK6, CLK2, ROR2, DNAJB2, UBR5, EPHA1, JAK1, G3BP2, SLK,
CASP10, PHKG1, YWHAG, KMT2A, AGAP1, MARK4, IBTK, ANKRD44, BCLAF1, PRKAA1, SIRT1, PSMD4, MKNK2, SUMO1, MAP3K11, VAV2, BCCIP, IRS1, ACVR1C, ZDHHC13, BECN1, UHMK1, GNAI1, TGFBR2, RTN4,
PAK3, PRKCD, PRP4K, MYO3A, IKBKE, MAPK8IP3, PPP1R2, VCP, DAPK2, CAMKK2, GAPVD1, NEK10, UBE2D2, NCK2, MAP3K3, DVL3, HERPUD1, PRKACB, WNT5A, PDIK1L, PSMD10, RAB18, NCOR1, TLR3, HACD3,
RAD21, PAK6, FER, BMP2K, LIMK1, SIK3, PRKCB, PRKAG2, AURKA, STAMBP, CDKL1, HNRNPA2B1, IKBKB, PTPN11, ANAPC4, PIN1, TRIO, EFCAB7, SOCS6, GRK5, ATP6AP2, MYLK, CDKN1B, ELAVL1, PHIP,
VAV3, GRK3, MATK, RAB21, AURKC, SH2D3C, EGFR, CDK10, PRKAR1A, UBE2V1, RPS6KA6, C9orf72, WWC1, NEK8, RIPK3, RPS6KB1, BTRC, UBE3A, SOCS1, BIRC7, YWHAE, ULK2, NUAK1, ABL2, MAP2K7,
BRSK2, CLK4, DDX3X, CCNK, PAK1, TTK, STK39, GRK4, DYRK1B, RB1, HIPK1, STK36, PEAK1, AURKB, CCDC88A, MAP3K21, CLTC, ANKFY1, CCNT1, TAOK1, CFLAR, NPTN, RB1CC1, ABL1, IRAK3,
USP4, SGK2, NF2, STAT1, ARAP2, IL1B, STK35, CDK2, BRWD1, DCLK2, MDFI, MDM2, YWHAQ, STRADB, TFG, DENND5A, MTOR, NUAK2, GIT1, STRADA, RPS6KA1, CHEK1, NEK4, PRKCA, STK4,
UBE2D3, TSSK2, SRPK1, NIM1K, BIRC2, SMAD3, USP9X, PRKAR1B, YWHAB, EPB41, IKBKG, MET, NPM1, MAPK8, PLK1, ERCC6, MAP3K6, PBK, MAPK8IP2, TBCK, ADNP, STK31, PTK2B, DAPK3, RAPGEF3,
PINK1, PRKN, PKN3, CD28, GIT2, ROCK2, MADD, MAP3K1, STK40, PRKACA, MAPK3, EIF2AK1, PRKCE, SIK1, GNAI3, AKTIP, MAP3K4, CREB1, CAB39, RAB6A, TEK, NEK9, ANKRD28, PPP1R12A, CCNY,
THBS1, PTEN, STK25, ILK, PRKCQ, PAK4, ULK1, SYK, FRK, TGFA, SQSTM1, USP8, GNA11, CDK1, MAP4K5, DUSP9, EPB41L5, OTUD7B, CASK, BCL2, TRIM13, EZR, BMPR2, MED13, DAPK1,
BRCA1, PSMD1, FGFR3, SIK2, DSTYK, CD44, ITGB3, UBR2, MAP3K15, JAK3, DYRK4, TNFRSF11A, MAPK1, TBK1, PRKAB1, CSNK1G1, CHUK, STK38, MAPRE1, RHOA, PIBF1, CBLB, ALK, AKT3, DMPK,
CUL1, GOLGA4, TLR4, MASTL, HIPK2, PKIA, MAP2K4, GSK3A, UBE2B, ZDHHC17, SRC, RAB33B, RET, CCNA2, SLF1, ABI1, GRK2, EIF2AK2, PRKCI, STK17A, IRS2, PRKG1, HDAC3, TRAF7, CSNK2A3,
UBTD2, GIN1, TASOR2, AIDA, MAP3K2, UBE2N, RPS6KB2, TLR9, CDK5R1, ESYT2, CDK9, CRK, CBLC, KSR1, GNAZ, RPS6KA4, UBE2W, PDGFRB, CASP8, RBBP4, BRAF, MELK, HIPK3, LRRK2, NTRK3,
NCK1, ACVR2B, MAP3K12, CCNT2, CAMKK1, USP1, STK3, CDK5, MIB1, FCER1A, MYLK2, LARP4, MAP3K19, NDFIP2, RICTOR, HDAC4, TBL1X, PDPK1, MAPK4, SGK1, GNAI2, CDKN2D, PIM2, CD74, MAST2,
TEC, LATS2, SRSF1, MAP4K1, ITGA1, FBXW2, GHR, RASA1, STAT5B, PLK2, TSSK4, DCLK3, WDR33, APP, PTK2, PLK5, NEK1, RND2, IL6ST, PRKG2, STUB1, SENP1, GRM5, LRRK1, PKM,
ADRA2C, MAP3K5, RANBP2, SUMO2, CAMK1D, PIM3, PIK3CB, RIPK1, IL31RA, PAN3, TNKS, MAP3K13, DOCK7, CIT, NSMAF, RAC1, STK11, CSNK2A1, FRS2, STK26, MARK2, CNKSR3, MAST4, RBL1, YWHAH,
SOS1, RAPGEF2, MAPK7, HIPK4, NOTCH2, BRCC3, CSNK1E, STK32A, PHKG2, APC, PIAS1, IRAK1, UBC, PSKH2, MARK3, CLK1, NLK, GNB4, NBR1, RPS6KC1, CUL3, FARP2, NEDD4, ARRB2, PRKCZ,
MRE11, XIAP, ROR1, AKT1, PIM1, TNKS2, LIMK2, TLR6, MAPK15, FGD4, STX3, MAPKAPK5, UBE2D1, PTK6, MAP4K4, INSR, TAOK2, DUSP3, CDK14, PKMYT1, PRAG1, IGF1R, HGS, WDR48, TAOK3,
PPP2CA, IQGAP1, NFKBIA, NEK2, MAP2K2, CSNK1D, RBL2, TP73, ITCH, MAPKAPK2, SH2D3A, CTCF, PRKD3, MAPK14, FYN, GARRE1, KIDINS220, ACVR2A, CALU, CRKL, DUSP16, DDR2, ACVR1, EDN1, BMPR1A,
JAK2, UBXN2A, UBE2V2, TRAF5, RAD50, MID1, TNRC6A, SMC3, CAMK2D, SNX6, YWHAZ, TESK1, PDGFRA, MERTK, SFN, WNK2, PRKAR2B, STK17B, LCK, PDGFB, MAPKBP1, STAT5A, LMTK2, OGA, TRIB2,
CDKL3, PDPK2P, RASSF1, OBSCN, MAP2K1, CXCR4, NEDD1, CSNK1A1, SMAD4, CDK4, USP2, SH3RF1, ARHGEF6, PRKACG, MAPK8IP1, AMBP, ROCK1, ADAM17, PRKAB2, RIOK3, CDK15, ERBB3, CSNK1G3, TLK2, WEE1,
PAK5, MAPK9, MAP2K6, ZEB2, TSSK1B, STK38L, RAD23B, PRKD2, MAP3K20, KRCC1, NOTCH1, FOXO1, RPS6KL1, MAP3K9, MAPK6, UIMC1, BCR, MKNK1, EIF2AK3, IGBP1, ASAP1, SNX13, RPS3, CDK17, MAST3,
SHC1, ERN1, ACVR1B, ULK4, MAP3K8, PDE6H, SOCS4, MDFIC, SGK3, WAC, WNK4, AMHR2, STAT3, HSP90AA1, TNK2, HSPA5, STK32B, DUSP10, PARG, MAP3K10, AXIN1, HUNK, BCL6, AKAP11, SOCS5,
MAP2K5, CAMK1, TRAF4, BAG5, ATR, SPTBN1, CDKN2A, H2AX, PKN1, NEK7, EIF2AK4, ITGA4, UBQLN1, SOX2, SMAD7, PSME3, STKLD1, CBL, ACAP1, GPS2, MEN1, RC3H2, TLK1, DCLK1, CDC42BPA,
PRKY, CDC42BPB, CDC42BPG, TNIK, SCYL1, PPM1A, VCPIP1, PRKAA2, SRPK2, MOS, AR, NBEAL1, FGFR1, GRB2, PSEN1, SPEG, INPPL1, UBE2E1, CAMK2G, HSP90AB1, PLK3, CDC37, MAP2K3, EPS15, KALRN,
NEK11, MAP4K2, CDK12, CCNG1, GSK3B, FN1, CCND3, MALT1, DENND1B, ANKRD12, JUN, LYN, GNAQ, PLK4, ANKRD17, TERF1, MIB2, DYNC2LI1, LATS1, GRK6, MINK1, DYRK1A, STK32C, CAPRIN1, PRKX,
CCND2, CCNB1, FGFR2, ATM, MARK1, RNF168, TRAF6, HSPD1, SOCS3, ATG5, SH2D2A, ADRB2, UBE2I, TRIB3, PLCE1, PIK3CA, BIRC6, DAG1, NIPBL, TAB2, MUL1, CDK19, MAP3K7, DBNL, ERCC8,
NFKB1, PRKCG, GAB2, GUCY2F, ACAP2, SNRK, CDKL2, RIPK2, PHLDA3, RAF1, NIBAN1, KRAS, RPS6KA5, MAP3K14, PRKAG1, STK24, ERN2, PCBP2, AAK1, BARD1, TSSK3, COPB1, CAMKV, RPS6KA3, PSKH1,
INPP5D, MAP4K3, ECT2, PKN2, NEK6, CDK8, ARAF, PAK2, IRAK2, TSC1, RPS6KA2, PRKCH, UBE2K, NBN, WNK1, CTNNB1, ITK, OTUD4, TRAF2, CILK1, PRKD1, CDC27, MYLIP, CAMK2A, BUB1B
